Compound: LOTEPREDNOL ETABONATE
Species: Homo sapiens
Database: Probes & Drugs

Targets (9):
- ABCB11 (ATP binding cassette subfamily B member 11): cellular pActivity 4.39
- ABCC3 (ATP binding cassette subfamily C member 3): cellular pActivity 4.81
- AR (androgen receptor): biochemical pActivity 5.58
- ESRRA (estrogen related receptor alpha): modulator
- ESRRB (estrogen related receptor beta): modulator
- ESRRG (estrogen related receptor gamma): modulator
- NR1I2 (nuclear receptor subfamily 1 group I member 2): biochemical pActivity 5.59
- NR3C1 (nuclear receptor subfamily 3 group C member 1): agonist; biochemical pActivity 8.25; drug target
- PGR (progesterone receptor): biochemical pActivity 7.62
